GO term: positive regulation of atrial cardiac muscle cell action potential
Species: Rattus norvegicus
Database: Gene Ontology annotations
Description: Any process that activates or increases the frequency, rate or extent of atrial cardiac muscle cell action potential.
Identifier: GO:1903949
Synonyms: up regulation of atrial cardiac muscle cell action potential; up-regulation of atrial cardiac muscle cell action potential; upregulation of atrial cardiac muscle cell action potential
Parent terms: is a positive regulation of action potential; is a regulation of atrial cardiac muscle cell action potential
Regulates: positively regulates atrial cardiac muscle cell action potential
Aspect: biological process
Evidence codes: IMP mutant phenotype

Genes annotated directly (1):
- Trpm4 (transient receptor potential cation channel, subfamily M, member 4): involved in, IMP PMID:23954346
